Organism: Homo sapiens
Source: Harmonizome dataset COMPARTMENTS Curated Protein Localization Evidence Scores
Set type: cellular component
Association: protein-cellular component associations by integrating evidence from manual literature curation
Measurement: association by literature curation

Genes (15):
- COPZ1 (coat protein complex I subunit zeta 1)
- COPG2 (coat protein complex I subunit gamma 2)
- COPZ2 (coat protein complex I subunit zeta 2)
- SCYL1 (SCY1 like pseudokinase 1)
- COPB2 (coat protein complex I subunit beta 2)
- COPB1 (coat protein complex I subunit beta 1)
- TICAM2 (TIR domain containing adaptor molecule 2)
- TMED2 (transmembrane p24 trafficking protein 2)
- TMED7 (transmembrane p24 trafficking protein 7)
- DIPK2A (divergent protein kinase domain 2A)
- COPA (coat protein complex I subunit alpha)
- COPG1 (coat protein complex I subunit gamma 1)
- ARCN1 (archain 1 coat protein complex I subunit delta)
- TMED3 (transmembrane p24 trafficking protein 3)
- COPE (coat protein complex I subunit epsilon)

Gene set: copi-coated vesicle membrane
The lipid bilayer surrounding a COPI-coated vesicle. (Gene Ontology, GO_0030663)
